# galactose oxidase activity

Organism: Arabidopsis thaliana
Source: Gene Ontology annotations
Aspect: molecular function
Evidence codes: IDA direct assay

Catalysis of the reaction: D-galactose + O2 = D-galacto-hexodialdose + H2O2.

Genes annotated directly (1):
- AT1G19900 (glyoxal oxidase-related protein): enables, IDA PMID:30852555

Identifier: GO:0045480
Parent terms: is a oxidoreductase activity, acting on the CH-OH group of donors, oxygen as acceptor
